# Hand deformities

Organism: Homo sapiens
Source: Enrichr library DisGeNET
Set type: genes associated with a disease
Resource: https://www.disgenet.org

Genes (46):
- RPS28 (ribosomal protein S28)
- RPL5 (ribosomal protein L5)
- CCDC88A (coiled-coil and HOOK domain protein 88A)
- TBX1 (T-box transcription factor 1)
- PNPLA6 (patatin like domain 6, lysophospholipase)
- TSR2 (TSR2 ribosome maturation factor)
- RPL15 (ribosomal protein L15)
- ABCC9 (ATP binding cassette subfamily C member 9)
- TYMP (thymidine phosphorylase)
- DGCR2 (DiGeorge syndrome critical region gene 2)
- DGCR6 (DiGeorge syndrome critical region gene 6)
- GAN (gigaxonin)
- UROS (uroporphyrinogen III synthase)
- BHLHA9 (basic helix-loop-helix family member a9)
- RPS29 (ribosomal protein S29)
- DGCR8 (DGCR8 microprocessor complex subunit)
- DONSON (DNA replication fork stabilization factor DONSON)
- RPS26 (ribosomal protein S26)
- ALMS1 (ALMS1 centrosome and basal body associated protein)
- RPL35A (ribosomal protein L35a)
- CHST3 (carbohydrate sulfotransferase 3)
- ESS2 (ess-2 spliceosome associated protein)
- RPS7 (ribosomal protein S7)
- RPS24 (ribosomal protein S24)
- NDRG1 (N-myc downstream regulated 1)
- ZNHIT3 (zinc finger HIT-type containing 3)
- RPL26 (ribosomal protein L26)
- RPS17 (ribosomal protein S17)
- GLA (galactosidase alpha)
- GNPTG (N-acetylglucosamine-1-phosphate transferase subunit gamma)
- RPS27 (ribosomal protein S27)
- HK1 (hexokinase 1)
- KCNA1 (potassium voltage-gated channel subfamily A member 1)
- RPL11 (ribosomal protein L11)
- RPL18 (ribosomal protein L18)
- RPS10 (ribosomal protein S10)
- RPL35 (ribosomal protein L35)
- POLG (DNA polymerase gamma, catalytic subunit)
- RPS19 (ribosomal protein S19)
- TYROBP (transmembrane immune signaling adaptor TYROBP)
- GATA1 (GATA binding protein 1)
- TREM2 (triggering receptor expressed on myeloid cells 2)
- RRM2B (ribonucleotide reductase regulatory TP53 inducible subunit M2B)
- RPL27 (ribosomal protein L27)
- ATP7B (ATPase copper transporting beta)
- CANT1 (calcium activated nucleotidase 1)
